hepatocyte differentiation
Mus musculus, Gene Ontology annotations

The process in which a relatively unspecialized cell acquires the specialized features of a hepatocyte. A hepatocyte is specialized epithelial cell that is organized into interconnected plates called lobules, and is the main structural component of the liver.

Identifier: GO:0070365
Synonyms: liver cell differentiation
Parent terms: is a epithelial cell differentiation; part of liver development
Aspect: biological process
Evidence codes: IBA biological aspect of ancestor; IEA electronic annotation; IEP expression pattern; IMP mutant phenotype; ISO sequence orthology

Genes annotated directly (8):
- E2f7 (E2F transcription factor 7): involved in, IMP PMID:23064266; IEA
- E2f8 (E2F transcription factor 8): involved in, IMP PMID:23064264; IMP PMID:23064266; IEA
- Hhex (hematopoietically expressed homeobox): acts upstream of or within, IMP (occurs in foregut-midgut junction; results in acquisition of features of hepatocyte) PMID:11027604
- Pck1 (phosphoenolpyruvate carboxykinase 1, cytosolic): involved in, IBA
- Pck2 (phosphoenolpyruvate carboxykinase 2 (mitochondrial)): involved in, IBA
- Prox1 (prospero homeobox 1): involved in, IEP PMID:15232737; IEA
- Taf10 (TATA-box binding protein associated factor 10): acts upstream of or within, IMP PMID:18722179
- Wnt1 (WNT family member 1): involved in, ISO; IEA

Genes annotated directly: involved in, IEA (6):
Cps1, Cyp1a1, Foxh1, Ggt1, Itga2, Prox2
